Organism: Candidozyma auris
Source: Gene Ontology annotations
Aspect: molecular function
Evidence codes: IEA electronic annotation

Genes annotated directly: enables, IEA (6):
B9J08_002187, B9J08_003871, B9J08_004118, B9J08_004473, B9J08_004944, MDR1

GO term: xenobiotic transmembrane transporter activity
Enables the directed movement of a xenobiotic from one side of a membrane to the other. A xenobiotic is a compound foreign to the organism exposed to it. It may be synthesized by another organism (like ampicilin) or it can be a synthetic chemical.
Identifier: GO:0042910
Parent terms: is a transmembrane transporter activity
